RSAD1 (Homo sapiens): relations recorded in curated interaction databases

RSAD1 interacts with ACSM5 (BioGRID) [PMID 33961781]; AK4 (BioGRID) [PMID 33961781]; AMACR (BioGRID) [PMID 33961781]; ANTXR1 (BioGRID) [PMID 26186194]; ARHGEF26 (BioGRID) [PMID 33961781]; BPNT1 (IntAct/BioGRID) [PMID 28514442]; BSG (BioGRID) [PMID 26186194]; C20orf96 (BioGRID) [PMID 33961781]; C9orf163 (BioGRID) [PMID 33961781]; CBR4 (BioGRID) [PMID 33961781]; CFTR (IntAct) [PMID 36012204]; ELOB (BioGRID) [PMID 31253590]; FAHD1 (BioGRID) [PMID 33961781]; FBLN2 (BioGRID) [PMID 33961781]; FNDC3A (BioGRID) [PMID 32963011]; GCAT (BioGRID) [PMID 33961781]; GML (BioGRID) [PMID 33961781]; GP5 (BioGRID) [PMID 33961781]; GPR45 (BioGRID) [PMID 33961781]; KLHDC2 (IntAct/BioGRID) [PMID 28514442, 33961781]; LIG3 (IntAct/BioGRID) [PMID 26186194, 28514442]; MFSD4A (BioGRID) [PMID 33961781]; MGARP (BioGRID) [PMID 33961781]; MRPS2 (BioGRID) [PMID 33961781]; MRPS24 (BioGRID) [PMID 33961781].
RSAD1 interacts with NAA38 (BioGRID) [PMID 33961781]; NDUFS6 (BioGRID) [PMID 33961781]; NDUFS7 (BioGRID) [PMID 33961781]; NIPSNAP3A (BioGRID) [PMID 33961781]; PNLIP (IntAct/BioGRID) [PMID 28514442]; PRKN (BioGRID) [PMID 35256949]; PRSS50 (BioGRID) [PMID 33961781]; PTH2R (BioGRID) [PMID 33961781]; QRSL1 (BioGRID) [PMID 33961781]; RAMP3 (BioGRID) [PMID 33961781]; RECQL4 (BioGRID) [PMID 29229926]; RTCA (BioGRID) [PMID 33961781]; SDHB (IntAct/BioGRID) [PMID 28514442]; SHC2 (BioGRID) [PMID 33961781]; SLC25A10 (BioGRID) [PMID 33961781]; SSC4D (BioGRID) [PMID 33961781]; TAFAZZIN (BioGRID) [PMID 33961781]; TNFSF14 (BioGRID) [PMID 33961781]; TRAV20 (BioGRID) [PMID 33961781]; TRIM43 (BioGRID) [PMID 33961781]; TRMT1 (IntAct/BioGRID) [PMID 28514442]; TRMU (BioGRID) [PMID 33961781]; UQCRFS1 (BioGRID) [PMID 33961781]; WDR53 (IntAct/BioGRID) [PMID 26186194, 28514442, 33961781]; YARS2 (BioGRID) [PMID 33961781].
RSAD1 interacts with ZNF460 (BioGRID) [PMID 33961781]; ZRANB1 (BioGRID) [PMID 35944360].